# intermediate stratum of VPrP

Organism: Mus musculus
Source: Enrichr library Allen Brain Atlas
Set type: genes expressed above or below the brain average in a brain structure
Resource: http://www.brain-map.org/

Up-regulated or higher (301):
Mical1, Eipr1, Akirin1, Dus4l, Cenpt, Cbr3, C10ORF90, Sytl5, Adora2a, Srebf2, Catsperb, Dach1, Pde4b, Fbxo45, Nr0b1, Myo9b, Btla, Rgs20, Helb, Adcy6, Actn1, Pmepa1, Gnb4, Moxd1, Speg,
Kremen1, Lrfn2, Shb, Tbc1d8, Fbxl16, Cs, Lpl, Luzp2, Actl6b, Pole2, Coch, Gnb5, Pkn1, Lrriq1, Elk3, Man2b1, Qsox2, Ocrl, Ccne1, Stx1a, Arf3, Ptprg, Thoc3, Dolpp1, Slc68a1,
LOC102723545, Adcy5, Plk4, Rps6ka5, Krt23, Gas2l3, C12ORF66, Arhgef18, Cyld, Ppp1r7, Pou5f2, Padi3, Dkk2, Drd2, Crtc2, Lag3, Ap3s1, C10ORF54, Lxn, Ube2q1, Samd4b, Phactr1, Stk26, Hexb, Egr4,
Gng3, Aco1, Il12a, Lrrk2, Csnk2a1, Tas2r131, Gcnt2, Otof, Bmp3, Disc1, Galnt2, Prpf39, Riox2, Ngef, Atxn1, Cckbr, Rom1, Casp3, Acy1, Aacs, Chmp1b, P4ha3, Galk2, Kctd11, Tyro3,
Bcl11b, St14, Prkar2b, Akap1, Slc25a14, Selplg, Afg1l, Mphosph6, Ablim2, Melk, Cwc22, Meaf6, B3gnt2, Mpdu1, Gnao1, KIAA1462, Slc17a4, Col23a1, Ppfibp1, Rbfox1, Syt12, Pdrg1, Chrm4, Cdc34, Arhgdia,
Gpr88, Klk9, Ccn3, Arpp21, ZNF446, Strn, Pibf1, Jdp2, P4ha1, Lsm14b, Ccdc54, Cd4, Lypd6b, Htr2a, Mms19, Prkci, Gng2, Prss12, Fsd2, Arx, Vopp1, Cetn2, C12ORF71, Oxtr, Chrnd,
Pde10a, Rasd2, Txndc15, Hmbs, Rcvrn, St3gal1, Rasgrp2, Fat1, Wdr74, Slc35a4, Slc39a11, Insig2, Tacr1, MGC50722, Snrpb2, Clu, Pdgfc, Ivns1abp, Ccdc81, Camk1, Tctn3, Atoh8, Zfp830, Smpd3, B3galt2,
Dab2ip, Zfp697, Lingo3, Arhgef2, Pcsk9, Tmem247, Zswim6, Gpr83, Atpsckmt, Hmgcr, Adora2b, Fbxl6, Slc9a4, Drd1, Ints7, Kazn, C5ORF52, Rnf167, Rarb, Rnf121, Acvr1c, Serpina9, Cpsf3, Tac1, Slc25a43,
Penk, Hoxc11, A1cf, Mbd3, Kcnmb4, Cpne4, SLC22A24, Ccn2, Gimap8, Podnl1, Mmadhc, Mindy4, Dgkb, Psph, Rab43, E2f3, Cav2, Pde7b, Tmem40, Fut2, Rpl21, Tafa2, Necab2, Tmem120b, Robo2,
Piwil1, Smad4, Epha7, Sh2d5, Scn11a, Siglecg, Tfec, Csrnp2, Cdc42ep3, Clspn, Cabp2, Ift56, Pabpn1l, Gprin3, Fstl3, Xkr7, Nagk, Exosc2, Rnf138, Ppp1ca, Ankra2, Rasgef1a, Pard3, Rrad, Cd19,
Ppp6c, Cacnb1, Ric8b, Fbf1, Rcan1, Slk, Polr2k, Gipc1, Pcsk5, Negr1, Hs3st2, Igsf21, Ppp2r2a, Vamp2, Mbtd1, Rgs9, Gpr155, Dusp3, Fem1a, Ascc2, Tomm70a, Ptpn6, Hip1, Grem2, Apob,
Lancl2, Tyrobp, Slpi, Tpd52, Gnal, Pcif1, Gpr6, Kcnk2, Sdk1, Bmp4, Lmo7, Slc30a7, Acvrl1, Bbip1, Runx3, Efna1, Tmem11, Ptgs1, Mxd4, Pnrc1, Cwh43, Stra8, Cdo1, Tbr1, Nmt2,
Pde1a

Down-regulated or lower (300):
B3gat3, C11ORF70, Thsd4, Srebf1, Dscam, Kntc1, Slc39a13, Yars1, C16ORF54, Lcn9, Adipor2, Plcd1, Kat5, Onecut1, ZNF566, Btd, Wdr31, Tmem145, Snx22, Mier1, Lsm5, Glra1, Sparc, C5ORF63, Plce1,
Ces4a, Dbx1, Msto1, Tead1, Cacybp, Slc1a7, Phldb2, S100a3, Cldn4, Smoc1, Map3k1, Tex11, Kctd5, Grm6, Rab20, Acadl, Prkra, Aldoc, Palb2, Avil, Txlng, Ndufa1, Chpt1, Cbln4, Ret,
Wnt2b, Sdhaf3, Il27ra, Lvrn, Hopx, Tstd1, Slc25a18, Rassf4, Spag4, Pals1, Ctif, Slc11a2, Pparg, Tpcn2, Mthfd1, Krt81, Gpc6, Clic3, C21ORF62, Tmem106c, SERHL2, Lrig1, Il6st, Mkrn2, Sytl3,
Sall4, Bicc1, Slc4a8, Hemk1, C1ql2, Trim28, Qrsl1, Cxcl5, Slc4a9, Or51s1, Pdgfd, Slc39a14, Tie1, Kndc1, Csrp2, Prpsap2, Icmt, Syt4, Galm, Slc35e4, Crppa, Crygn, Gfral, Pld5, Hvcn1,
Sox13, Caprin2, OR3A3, Agtrap, Ldlr, Slc16a3, Cubn, Pcdha7, Gcsh, Pou2af3, Mid1, Nrf1, Ankrd55, Cmtm8, ZNF567, Nid1, Srpra, Kcnj8, Adgrv1, Col4a6, Noxo1, Odf4, Mrps11, Chtf18, Atp13a4,
Hcrtr1, Pla2g12a, Atp7b, Cdkn3, Adpgk, Atp7a, Spast, Phf20, Stard9, Plekha8, Klhl34, Pdik1l, Mtss1, Tespa1, Efemp2, Itga8, Pgghg, Psmd5, Zbtb49, Kcng4, Nenf, Pim3, Vav1, Ndufc1, Dlec1,
Laptm4a, Itih3, Adam30, Cwf19l2, Lpxn, Hycc2, Steap2, Zfp423, Pabir2, C16ORF13, Nfyc, Anxa5, Ttc4, Jam2, Alpk3, Fchsd2, Lpo, Anxa1, Mustn1, Fbxl13, Zfp24, Dydc2, Marco, Trmu, Tpra1,
Slc29a4, Cdr2l, Nkain4, Myb, Plg, Nkrf, Itga2, Tsc22d3, Tmem232, Cfh, Tlr7, Golim4, Gys2, Avp, Casp8, Lgals3bp, Adcy7, Lrrc8c, Tmco1, Stk24, Mcm8, Pcyt1a, Kctd8, Pias3, Pmp22,
Tjp3, Gpc4, Lztfl1, Srsf11, Stat3, Rps17, Aicda, Fgf17, Lsamp, Ube2u, Glrx5, Vsx2, Parva, Cd3g, Gjb6, Usp40, Slc13a3, Pigt, Ephb3, Crlf2, ZNF559-ZNF177, Tmem80, Gmps, Il17rc, Efemp1,
Htr2b, Prr5l, Slc39a12, Lhx5, Dennd1b, Plin3, Hus1, Hepacam2, Tspan4, Ambn, Serpind1, Fancc, Slc38a2, Wnt6, Ahcyl2, Akap12, Haus4, Prkn, Tspan8, Rhof, Sec24b, Gpr108, Steap1, Cd83, Pou4f1,
Isca2, Met, P2rx5, Sntb1, Nrg4, Ntn4, Arhgap12, Cpt1a, Klk6, Tmx1, Pappa2, Crebl2, C1ORF228, Hjurp, Sdsl, Prom2, Cgn, Or1m1, Trim29, Coxfa4l2, Nol7, Mavs, Dcdc5, Spr, Pilra,
Mc3r, Gba1, Iqsec1, Dsg3, Ptprcap, Sgcg, Sun3, Vamp1, Pla2g7, Cebpg, Serpinf1, Dennd4b, Mmel1, Bpifa3, Ttc38, Hccs, Pank2, Or51e1, Ccdc120, C17ORF53, Taf9b, Nrbp1, Col15a1, Tnfsf13b, TAS2R13
